Pathway: neuron-to-neuron signaling pathway via the chemical synapse
Species: Homo sapiens
Database: Rat Genome Database Pathway Ontology annotations
Description: A neurotransmitter-releasing pathway of neuron-to-neuron communication. It involves fusion of neurotransmitter-filled synaptic vesicles with the plasma membrane and activation of postsynaptic receptors. It also involves recycling and re-release of synaptic vesicles.
Identifier: PW:0000274
Parent terms: is a neuron-to-neuron signaling pathways
Child terms with annotated genes: dopamine signaling pathway (42); excitatory synaptic transmission pathway (190); Inhibitory synaptic transmission pathway (3); epinephrine signaling pathway (8); acetylcholine signaling pathway (40); serotonin signaling pathway (12); synaptic vesicle cycle pathway (23)
Evidence codes: ISO sequence orthology

Genes annotated directly (4):
- KCNJ12 (potassium inwardly rectifying channel subfamily J member 12): ISO PMID:15936845
- KCNJ14 (potassium inwardly rectifying channel subfamily J member 14): ISO PMID:15936845
- KCNJ2 (potassium inwardly rectifying channel subfamily J member 2): ISO PMID:15936845
- KCNJ4 (potassium inwardly rectifying channel subfamily J member 4): ISO PMID:15936845

Further genes annotated to more specific terms (277):
MAP2K2, GNG10, ADCY7, CLTB, PRKACA, PPP1R12A, CHRNG, GRM6, EPS15, GRIK5, RGS2, CACNA1A, IGF1, DLGAP1, GRM2, RPS6KA3, CAMK2A, PIP5K1C, GNB2, CHRNB2, DRD3, CALM3, LNPEP, SH3GL2, RPS6KA2,
GRIN1, GRIK3, GRID2, PPP2R5D, RGS6, HRAS, HOMER1, GNB5, PLCB4, SNX13, GNAI2, GNAS, SLC1A1, CAMK2G, GNG13, GNG8, CRHR1, GLRB, PRKX, MUSK, GNAI3, GRIK4, EPN1, SLC1A2, CREBBP,
PTK2, DNM3, LYN, GRM4, SLC17A6, SRC, GRIK2, AP2A1, ARRB1, GNG5, GNAO1, PLA2G1B, CHRNB3, DRD4, IGF1R, PLD2, RPS6KA6, GRIN2B, NRAS, CREB1, RAP1A, CHRNA2, ITPR2, PLCB2, CALML6,
PLA2G5, GRK3, PRKCG, CHRNB4, RYR1, DNMBP, PPP3CC, MAPK3, PLA2G10, GNB4, PRKCB, CRH, GNA12, RGS9, RAPGEF3, TRPC1, PLD1, GRIA1, CHRNA1, SNAP91, PLA2G4E, PLA2G2C, PTPN5, ACHE, PLA2G2D,
NOS1, ARAF, PLA2G4A, RGS4, CAMK4, RGS7BP, GNG12, SH3GL1, CLTA, PPP2CA, GUCY1B1, DRD2, AP2A2, ADCY5, HOMER3, HTR7, ADRB2, GNA13, HSPA8, SLC17A8, ADCY4, CACNA1D, SLC38A1, CHRNA7, CDK5,
KCNJ3, ITSN1, CHRNA5, ADCY1, GNB1, PPP1R1A, GRIA4, RAPSN, GRM8, ITPR1, GRM7, SLC1A7, CHAT, PLA2G2F, SH3GL3, SLC17A7, PLA2G4B, GNAL, CHRNA4, PPP1CA, PPP2R3A, CSNK1A1, ATF4, GRK6, GRM5,
PPP3CB, PPP1CB, ADCY8, GRM1, MAPK1, CHRNA10, SLC38A3, KRAS, PRKG1, DLG4, GRIN3A, PRKG2, GNG3, GLRA1, CAMK2D, SLC38A2, CLTC, KCND2, GNA11, AGRN, AGT, GRIN2C, PLCB1, EGR1, SLC18A3,
BRAF, CALML3, GNA14, PPP3R1, DNAJC6, DRD1, GPER1, GRIA3, DNM1, LRP4, GNGT2, GNAZ, GNB3, PPP3CA, ADCY3, CHRM1, JMJD7-PLA2G4B, PLA2G2E, PLA2G12A, CHRM4, GRIA2, AP2B1, PPP1CC, CHRM5, ESR1,
PLA2G3, GLS, CHRNA6, PLA2G2A, GRIN2D, CHRNA3, PRKACG, PLA2G12B, HTR4, HOMER2, SLC1A3, GSK3B, PPP2R1B, SHANK1, PPP2R1A, GRK5, CHRNE, RAF1, GRIN3B, SHANK3, EP300, GRIN2A, KCND1, PLA2G6, RPS6KA1,
SYNJ1, GPHN, CHRNA9, ADRB1, CALM2, PRKCA, PLCB3, GRK2, GUCY1A1, GLUL, DRD5, PPP1R1B, RAP1B, DOK7, ADCY6, CAMK2B, ITPR3, MAP2K1, GUCY1A2, SHANK2, GNG7, STXBP1, GNAI1, CHRM2, GNAQ,
GLS2, CHP2, PPP3R2, CALML5, GRIK1, ADCY9, GNG2, CHRND, HTR6, SLC1A6, GNG11, PPP2CB, ADCY2, GNGT1, CHRNB1, AP2M1, GNG4, GRM3, AP2S1, CALM1, SLC5A7, KCND3, PRKACB, ARRB2, RGS7,
CACNA1C, CHRM3
